Organism: Mus musculus
Source: Gene Ontology annotations
Aspect: cellular component
Evidence codes: IBA biological aspect of ancestor; IMP mutant phenotype; ISO sequence orthology

Genes annotated directly (2):
- Sucla2: part of, IMP PMID:24271779; IMP PMID:27496549
- Suclg1: part of, IBA; ISO PMID:27484306

GO term: succinate-CoA ligase complex (ADP-forming)
A heterodimeric enzyme complex, composed of an alpha and beta chain, most usually found in (but not limited to) bacteria. Functions in the TCA cycle, hydrolyzing succinyl-CoA into succinate and CoA, thereby forming ATP.
Identifier: GO:0009361
Synonyms: succinyl-CoA synthetase, ADP-forming
Parent terms: is a succinate-CoA ligase complex
